Organism: Homo sapiens
Source: Human Phenotype Ontology gene annotations

Genes with this phenotype in their diseases (3):
- KRIT1 (KRIT1 ankyrin repeat containing): cerebral cavernous malformation 1 (OMIM:116860)
- PDCD10 (programmed cell death 10): cerebral cavernous malformation 1 (OMIM:116860)
- CCM2 (CCM2 scaffold protein): cerebral cavernous malformation 1 (OMIM:116860)

Phenotype: Hepatic vascular malformations
Identifier: HP:0006576
Synonyms: Liver vascular malformations
Parent terms: is a Abnormality of the hepatic vasculature
